Organism: Mus musculus
Source: Enrichr library MGI Mammalian Phenotype Level 4 2024
Set type: genes associated with a phenotype
Resource: http://www.informatics.jax.org/

Genes (209):
Fat3, Stx7, Slc38a7, Cobll1, Adnp2, Nfil3, Arg2, Mmp20, Setd5, Mybphl, Chuk, Cxcr4, Shisal1, Rffl, Lck, Gak, Rap1gds1, Dck, Spred1, Cops8, Dtx4, Braf, Rlim, Atcay, Fam167a,
Rras2, Prss21, Arb2a, Ctsl, Lrrc17, Pgc, Clock, Tcaf2, Atp11a, Asxl1, Abca5, Lrig3, Itgb6, Amelx, Foxn1, Sult1a1, Pole4, Btbd7, Ubd, Angpt2, Xrcc5, Rnasel, Cobl, Prdm8, Syngr1,
Sack1d, Tppp3, Hcls1, Vegfd, Ube2n, Nras, Cngb3, Krt1, Mmp13, Psen2, Aire, Cdkn1b, Mtap, Meis3, Calb1, Chst11, Gdf6, Prss12, Rnf168, Prkab1, Chst2, Zc3h11a, Otop1, Asah1, Zc2hc1c,
Ssr2, Scel, Pglyrp4, Vegfa, Jak3, Fam81a, Fbxo25, Crx, Klhl6, Adk, Aadac, Spns2, Smad7, Gpr83, Rnf208, Krt27, Canx, Ptpn22, Ccr3, Ak7, Cbl, Btbd18, Ace2, Pth1r, Pura,
Irf4, Lgr6, Nfe2l2, Asphd1, Rnf5, Trabd2b, Pla2g5, Fbxw20, Camk4, Apobec1, Pfdn1, Bcl2, Pstpip1, Twist2, Cimap1b, Cdk6, Kcnn4, Casp14, Cd38, Marveld3, Ptpn6, Ca6, Clec4d, Macroh2a2, Lrrc8a,
Ddb1, Tekt1, Ecscr, Apbb1ip, Dnase2a, Fmo3, Lamp2, Cd3e, Agpat5, Plppr5, Ccdc198, Htra2, Prss35, Atp1a1, Krt72, Ythdf3, Abca1, Ets1, Terb1, Abl1, Krt31, Sox14, Enpp1, Ptgis, Zfat,
Tyro3, Fam53a, Fgf20, Cer1, Marchf3, Klk10, Cabin1, Ripk1, VNN3P, Pikfyve, Asb5, Psmb11, Naa38, Trp53, Rag2, Churc1, Proser2, Cbfb, Sall3, Akt1, Foxp3, Pabir2, Zbtb1, Rad50, Btbd17,
Gdap1, Pax3, Mapkapk3, Hormad2, Mfng, Tgm2, Tespa1, Gabra5, Lig4, Spryd4, Rhag, Cul9, Ano2, Jag2, Kbtbd3, Fam185a, Psph, Ikzf1, Ror1, Tle4, Klhl1, Ptprz1, Thoc1, Ascl5, Anxa1,
Vamp4, Map3k14, Slc29a3, Prss33, Fam120c, Lhx5, Prkdc, Tmem248, Ppp4r3b

Gene list: Abnormal Thymus Morphology MP:0000703
